# PMC9447897-pone.0269126.s001.xlsx-MI SVM genes-The Candidate Gene List Identified By MI-SVM Model MITF

Organism: Homo sapiens
Source: Enrichr library Rummagene transcription factors
Set type: gene sets mined from supplementary tables of open-access papers
Resource: https://rummagene.com/

Genes (17):
- STX11 (syntaxin 11)
- ERCC6L (ERCC excision repair 6 like DNA helicase)
- SLC6A4 (solute carrier family 6 member 4)
- RGCC (regulator of cell cycle)
- AGER (advanced glycosylation end-product specific receptor)
- CAV1 (caveolin 1)
- SFTPC (surfactant protein C)
- CLDN18 (claudin 18)
- CAVIN2 (caveolae associated protein 2)
- GYPE (glycophorin E (MNS blood group))
- GYPB (glycophorin B (MNS blood group))
- CLEC3B (C-type lectin domain family 3 member B)
- GYPA (glycophorin A (MNS blood group))
- TOP2A (DNA topoisomerase II alpha)
- ADRB2 (adrenoceptor beta 2)
- FABP4 (fatty acid binding protein 4)
- FAM107A (family with sequence similarity 107 member A)

Study: PMC9447897
